# outflow tract

Organism: Mus musculus
Source: Alliance of Genome Resources curated wild-type expression
Aspect: anatomical structure

Genes expressed here (248):
- Tnr: (TS17, immunohistochemistry) PMID:1696875
- Hapln1: (TS21, immunohistochemistry) PMID:17822691; (TS20, RNA in situ) PMID:17822691; 1 more
- Plxna2: (TS15, immunohistochemistry) PMID:25482987; (TS20, RNA in situ) PMID:11688556; 6 more
- Slc8a1: (TS12, immunohistochemistry) PMID:11458386; (TS13, RNA in situ) PMID:10525196; 1 more
- Cited2: (TS21, knock-in reporter) PMID:15750185; (TS17, knock-in reporter) PMID:15750185
- Nog: (TS13, knock-in reporter) PMID:17218603; (TS20, knock-in reporter) PMID:17218603; 2 more
- Inhba: (TS17, RNA in situ) PMID:9707328
- Cap2: (TS13, RNA in situ) PMID:18246200
- Efhd2: (TS13, RNA in situ) PMID:18973680
- Myl2: (TS14, RNA in situ) PMID:8506363; (TS21, immunohistochemistry) PMID:11830573; 14 more
- Dpf3: (TS14, RNA in situ) PMID:18765789; (TS15, RNA in situ) PMID:18765789; 1 more
- Adamts9: (TS19, RNA in situ) PMID:15939373
- Myh6: (TS17, RNA in situ) PMID:10679931; (TS20, RNA in situ) PMID:10679931
- Cxcr4: (TS20, RNA in situ) PMID:10479460
- Myocd: (TS21, RNA in situ) PMID:11439182; (TS19, RNA in situ) PMID:12640126; 1 more
- Tgfb1 (transforming growth factor, beta 1): (TS15, RNA in situ) PMID:1696875; (TS15, immunohistochemistry) PMID:7485998
- Snai1: (TS17, RNA in situ) PMID:18663143; (TS19, RNA in situ) PMID:18663143
- Map1lc3a: (TS19, RNA in situ) PMID:18069693
- Hdnr: (TS18, RNA in situ) PMID:31422919
- Cd248: (TS15, knock-in reporter) PMID:21402174
- Asb2: (TS15, RNA in situ) PMID:34845242
- Mecom: (TS20, RNA in situ) PMID:1893871
- Nkx2-6: (TS16, RNA in situ) PMID:9545560
- Cep164: (TS15, knock-in reporter) PMID:31990917
- Mki67: (TS22, immunohistochemistry) PMID:33968922; (TS15, immunohistochemistry) PMID:38880275
- Robo1: (TS15, RNA in situ) PMID:20941780
- Esam: (TS15, RNA in situ) PMID:11279107; (TS21, RNA in situ) PMID:11279107
- Cst3 (cystatin C): (TS16, RNA in situ) PMID:14516662
- Dtna (dystrobrevin alpha): (TS21, immunohistochemistry) PMID:15261837
- Mir411: (TS20, RNA in situ) PMID:27471470
- Prox1 (prospero homeobox 1): (TS21, immunohistochemistry) PMID:22753134; (TS25, knock-in reporter) PMID:31112709
- Vangl2: (TS20, RNA in situ) PMID:11709546
- Fhl1: (TS22, RNA in situ) PMID:10906474
- Met: (TS17, RNA in situ) PMID:9053326
- Bmp2: (TS20, RNA in situ) PMID:15162503; (TS20, RNA in situ) PMID:7589793; 4 more
- Sfrp2: (TS20, RNA in situ) PMID:9853965
- Sinhcaf: (TS21, RNA in situ) PMID:30070635
- Asxl2: (TS15, RNA in situ) PMID:24860998
- Map1lc3b: (TS19, RNA in situ) PMID:18069693
- Ptprc: (TS18, immunohistochemistry) PMID:22753134
- Casp3: (TS16, immunohistochemistry) PMID:16687132; (TS17, immunohistochemistry) PMID:23351706; 1 more
- Wnt11: (TS15, RNA in situ) PMID:16687132; (TS15, RNA in situ) PMID:18955134; 2 more
- Hoxa3: (TS17, RNA in situ) PMID:9053326
- Efna1: (TS20, RNA in situ) PMID:17046737
- Zfpm1: (TS20, RNA in situ) PMID:14614148
- Hey1: (TS15, RNA in situ) PMID:10403790; (TS15, RNA in situ) PMID:10415358
- Mmp14: (TS20, RNA in situ) PMID:9325265
- Foxo1: (TS12, knock-in reporter) PMID:21397048; (TS14, knock-in reporter) PMID:21397048; 2 more
- Hand1: (TS15, RNA in situ) PMID:37052590; (TS15, RNA in situ) PMID:7649392; 10 more
- Ptprb: (TS15, knock-in reporter) PMID:17360632
- Cdon: (TS17, RNA in situ) PMID:10974670
- Prrx1 (paired related homeobox 1): (TS20, RNA in situ) PMID:7577675; (TS17, RNA in situ) PMID:9053326
- Sorbs3: (TS17, RNA in situ) PMID:11472845
- Aldh1a2: (TS16, immunohistochemistry) PMID:21409183
- Hes1: (TS17, RNA in situ) PMID:19609448
- Plpp3: (TS14, knock-in reporter) PMID:19123136
- Tgfb2: (TS13, RNA in situ) PMID:7687212; (TS17, RNA in situ) PMID:7687212; 11 more
- Evc: (TS21, RNA in situ) PMID:19251731
- Foxe1: (TS22, RNA in situ) PMID:25652407
- Actc1: (TS15, RNA in situ) PMID:14516662; (TS17, RNA in situ) PMID:12835402; 1 more
- Lum: (TS17, immunohistochemistry) PMID:24272803
- Vim: (TS20, immunohistochemistry) PMID:35237793; (TS19, immunohistochemistry) PMID:35237793; 1 more
- Htra1: (TS22, RNA in situ) PMID:14973287; (TS19, immunohistochemistry) PMID:14973287
- Lmna: (TS18, knock-in reporter) PMID:21818413
- Bmp4: (TS14, RNA in situ) PMID:19393343; (TS21, knock-in reporter) PMID:20336610; 5 more
- Cacnb2: (TS17, immunohistochemistry) PMID:15108317
- Cyp26b1: (TS22, RNA in situ) PMID:11744378
- Katnb1 (katanin p80 (WD40-containing) subunit B 1): (TS19, knock-in reporter) PMID:28791777; (TS15, knock-in reporter) PMID:28791777
- Crabp1 (cellular retinoic acid binding protein I): (TS23, immunohistochemistry) PMID:21409183; (TS17, RNA in situ) PMID:9053326; 1 more
- Has2: (TS21, RNA in situ) PMID:16458617; (TS17, RNA in situ) PMID:16458617; 2 more
- Sema3c: (TS15, RNA in situ) PMID:37052590; (TS19, RNA in situ) PMID:11688557; 9 more
- Ltbp1: (TS26, knock-in reporter) PMID:21181942; (TS19, immunohistochemistry) PMID:9931372; 1 more
- Lims2: (TS15, RT-PCR) PMID:25336743
- Ash2l: (TS15, RNA in situ) PMID:20463296; (TS21, immunohistochemistry) PMID:20463296
- Emilin2 (elastin microfibril interfacer 2): (TS19, RNA in situ) PMID:14996434
- Pno1: (TS14, RNA in situ) PMID:23029399
- Hoxb1: (TS15, knock-in reporter) PMID:26284287
- Hic2: (TS15, knock-in reporter) PMID:24748541; (TS17, knock-in reporter) PMID:24748541
- Tgfbr2 (transforming growth factor, beta receptor II): (TS22, RNA in situ) PMID:8541216
- Adgrg6: (TS15, RNA in situ) PMID:24082093
- Wdr1: (TS19, western) PMID:29654745; (TS17, western) PMID:29654745; 2 more
- Foxc1 (forkhead box C1): (TS17, immunohistochemistry) PMID:38580085; (TS19, immunohistochemistry) PMID:38580085; 2 more
- Gtf2ird1: (TS15, knock-in reporter) PMID:17239664
- Gjc1: (TS20, immunohistochemistry) PMID:12619874; (TS14, RNA in situ) PMID:10381888; 7 more
- Dhh: (TS20, RNA in situ) PMID:7589793
- 5430431A17Rik: (TS13, RNA in situ) PMID:36877136
- Myh9: (TS14, immunohistochemistry) PMID:9842715; (TS15, immunohistochemistry) PMID:9842715
- Itga4: (TS21, immunohistochemistry) PMID:7526952; (TS23, RNA in situ) PMID:8522070; 1 more
- Lhx9: (TS19, RNA in situ) PMID:18577233
- Mef2a: (TS13, immunohistochemistry) PMID:8817457
- Smad9: (TS15, knock-in reporter) PMID:16765933
- Tead2: (TS19, RNA in situ) PMID:9502435
- Vsnl1: (TS19, RNA in situ) PMID:22138150
- Myh7: (TS19, RNA in situ) PMID:9502435; (TS16, RNA in situ) PMID:9892427
- Arid3b: (TS15, RNA in situ) PMID:25336743; (TS14, RNA in situ) PMID:25336743
- Shox2: (TS20, RNA in situ) PMID:9466998
- Apela: (TS17, RT-PCR) PMID:20153842; (TS19, RT-PCR) PMID:20153842; 1 more
- Tbx1: (TS17, RNA in situ) PMID:16687132; (TS15, knock-in reporter) PMID:11971873; 3 more
- Atp2a2: (TS22, RNA in situ) PMID:10381888
- Wnt16: (TS19, RNA in situ) PMID:18364260
- Acta2: (TS20, immunohistochemistry) PMID:11066038; (TS15, immunohistochemistry) PMID:11066038; 8 more
- Smyd1: (TS15, RNA in situ) PMID:25336743; (TS15, RNA in situ) PMID:33869215; 3 more
- Adamts6: (TS26, RNA in situ) PMID:41399538
- Rbpms: (TS15, RNA in situ) PMID:10096065
- Kit: (TS22, immunohistochemistry) PMID:26438843
- Tbx5 (T-box 5): (TS19, RNA in situ) PMID:10373308
- Gal: (TS17, immunohistochemistry) PMID:19263439
- Megf8 (multiple EGF-like-domains 8): (TS20, knock-in reporter) PMID:32203821
- Jag1 (jagged 1): (TS20, RNA in situ) PMID:10556292; (TS20, RNA in situ) PMID:12244550
- Tgfb3: (TS21, RNA in situ) PMID:12815630; (TS20, RNA in situ) PMID:12815630; 2 more
- Lbh: (TS17, RNA in situ) PMID:11336496; (TS14, RNA in situ) PMID:11336496; 1 more
- Notch2: (TS22, RNA in situ) PMID:11171333; (TS19, RNA in situ) PMID:11171333; 3 more
- Cripto (cripto, EGF-CFC family member): (TS17, RNA in situ) PMID:7916676; (TS13, RNA in situ) PMID:7916676; 3 more
- Nos3: (TS19, immunohistochemistry) PMID:21633169
- Grhl1: (TS22, RNA in situ) PMID:16831572; (TS17, RNA in situ) PMID:16831572; 1 more
- Id3 (inhibitor of DNA binding 3): (TS19, RNA in situ) PMID:8922523
- Hey2: (TS17, RNA in situ) PMID:16894625; (TS17, RNA in situ) PMID:10588864; 2 more
- Slc2a3: (TS14, RNA in situ) PMID:25892112
- Osr1: (TS19, RNA in situ) PMID:16223478; (TS21, RNA in situ) PMID:16223478
- Ufd1: (TS19, RNA in situ) PMID:9063746
- Nrg2: (TS15, RNA in situ) PMID:9168115
- Cav1: (TS22, RNA in situ) PMID:33706013
- Pdgfra: (TS19, RNA in situ) PMID:1322269
- Armh4: (TS18, RNA in situ) PMID:31655130; (TS17, RNA in situ) PMID:31655130; 4 more
- Kcne1 (potassium voltage-gated channel, Isk-related subfamily, member 1): (TS27, knock-in reporter) PMID:12741710; (TS14, knock-in reporter) PMID:12741710; 6 more
- Mmachc: (TS19, RNA in situ) PMID:21536470
- Ilk (integrin linked kinase): (TS15, RNA in situ) PMID:24131868
- Mef2c: (TS13, RNA in situ) PMID:19035347; (TS13, immunohistochemistry) PMID:8817457
- Vcan: (TS19, immunohistochemistry) PMID:9734475; (TS17, RNA in situ) PMID:9734475; 4 more
- Bmp6: (TS19, RNA in situ) PMID:7589793; (TS22, RNA in situ) PMID:7589793
- Lyve1 (lymphatic vessel endothelial hyaluronan receptor 1): (TS19, immunohistochemistry) PMID:22753134; (TS19, immunohistochemistry) PMID:18816838; 1 more
- Tbx2: (TS17, RNA in situ) PMID:15042700; (TS20, RNA in situ) PMID:15042700; 3 more
- Cd34: (TS12, immunohistochemistry) PMID:9310481
- Prkag3: (TS19, immunohistochemistry) PMID:22683324
- Snai2: (TS15, knock-in reporter) PMID:18663143; (TS17, knock-in reporter) PMID:18663143; 4 more
- Acvr1: (TS16, RNA in situ) PMID:23319608
- Etv5: (TS15, RNA in situ) PMID:11578874
- Vasn: (TS17, knock-in reporter) PMID:22426063
- Foxc2: (TS15, RNA in situ) PMID:15664398; (TS19, immunohistochemistry) PMID:38580085; 2 more
- Jarid2: (TS15, RNA in situ) PMID:20549724
- Grhl3: (TS20, RNA in situ) PMID:16831572; (TS17, RNA in situ) PMID:16831572
- Myl7: (TS16, RNA in situ) PMID:9892427; (TS21, immunohistochemistry) PMID:11830573; 3 more
- Tnc: (TS15, knock-in reporter) PMID:12823230
- Itga6: (TS15, immunohistochemistry) PMID:9019241; (TS21, immunohistochemistry) PMID:9019241
- Crebbp: (TS19, immunohistochemistry) PMID:19272189; (TS22, immunohistochemistry) PMID:19272189
- Id2: (TS19, RNA in situ) PMID:8922523
- Otulin: (TS19, RNA in situ) PMID:23708998; (TS15, RNA in situ) PMID:23708998
- Fn1: (TS20, immunohistochemistry) PMID:8937746; (TS19, immunohistochemistry) PMID:7539359; 1 more
- Gata4: (TS13, RNA in situ) PMID:18400219; (TS13, RNA in situ) PMID:8045339; 4 more
- Hspg2: (TS17, immunohistochemistry) PMID:12142349
- Tagln: (TS15, RNA in situ) PMID:12093914; (TS15, RNA in situ) PMID:12761855
- Postn (periostin, osteoblast specific factor): (TS20, immunohistochemistry) PMID:18313657; (TS22, RNA in situ) PMID:15907457; 3 more
- Erg: (TS20, immunohistochemistry) PMID:39253784
- Gsc: (TS16, RNA in situ) PMID:10330498; (TS17, RNA in situ) PMID:10330498; 1 more
- Pax3: (TS17, RNA in situ) PMID:9053326
- Jmjd1c: (TS17, RNA in situ) PMID:26608785
- Hdac3 (histone deacetylase 3): (TS21, RNA in situ) PMID:20979029
- Lbx1: (TS14, knock-in reporter) PMID:12522123
- Tgfbi: (TS22, RNA in situ) PMID:15907457
- Edn1: (TS16, RNA in situ) PMID:7615798; (TS19, RNA in situ) PMID:7615798; 1 more
- Cacnb4: (TS17, immunohistochemistry) PMID:15108317
- Tfap2a: (TS17, immunohistochemistry) PMID:27783871
- Gpc6 (glypican 6): (TS21, RNA in situ) PMID:10480909
- Irx4: (TS15, RNA in situ) PMID:10882515; (TS15, RNA in situ) PMID:10926765; 1 more
- Apcdd1: (TS21, RNA in situ) PMID:15465500
- Tacc1: (TS16, immunohistochemistry) PMID:16496324; (TS21, immunohistochemistry) PMID:16496324
- Rarb: (TS21, RNA in situ) PMID:10842077
- Ociad1: (TS19, immunohistochemistry) PMID:12889067
- Klf13: (TS19, immunohistochemistry) PMID:17053787; (TS17, immunohistochemistry) PMID:17053787
- Hdac1 (histone deacetylase 1): (TS21, RNA in situ) PMID:20979029
- Meox1 (mesenchyme homeobox 1): (TS19, immunohistochemistry) PMID:9032023; (TS17, RNA in situ) PMID:1363541
- Hdac2 (histone deacetylase 2): (TS21, RNA in situ) PMID:20979029
- Ntrk3: (TS15, immunohistochemistry) PMID:8841198
- Gata3: (TS19, RT-PCR) PMID:18955134; (TS25, RT-PCR) PMID:18955134; 2 more
- Tbx20: (TS17, RNA in situ) PMID:14550786; (TS13, RNA in situ) PMID:14550786; 1 more
- Gata6: (TS15, knock-in reporter) PMID:9895320; (TS19, RT-PCR) PMID:39253784; 3 more
- Bhlhe40: (TS15, RT-PCR) PMID:25336743
- Fbln1: (TS15, immunohistochemistry) PMID:18538758; (TS17, immunohistochemistry) PMID:16691565; 2 more
- Cxcl12: (TS20, RNA in situ) PMID:10479460; (TS17, RNA in situ) PMID:10479460
- Gata5: (TS15, RNA in situ) PMID:29197504
- Fstl1: (TS20, RNA in situ) PMID:17129766
- Csrp3: (TS14, RNA in situ) PMID:9815145; (TS16, RNA in situ) PMID:9815145
- Zfp69: (TS15, RNA in situ) PMID:18246200
- Slit3: (TS15, RNA in situ) PMID:20941780
- Adamts1: (TS17, immunohistochemistry) PMID:16691565
- Scn1b: (TS15, immunohistochemistry) PMID:15721864
- Gli1: (TS19, knock-in reporter) PMID:34486668
- Evc2: (TS21, RNA in situ) PMID:19251731
- Prrx2 (paired related homeobox 2): (TS17, RNA in situ) PMID:9053326
- Crabp2: (TS23, immunohistochemistry) PMID:21409183; (TS25, immunohistochemistry) PMID:21409183
- Prkcd: (TS15, immunohistochemistry) PMID:23305608
- Dnm3os: (TS19, knock-in reporter) PMID:18985749
- Tpm1 (tropomyosin 1, alpha): (TS22, immunohistochemistry) PMID:33968922
- Cnn1: (TS15, RNA in situ) PMID:8550594
- Tnni3: (TS15, RNA in situ) PMID:9738004
- Map3k5: (TS13, RNA in situ) PMID:17602894; (TS15, RNA in situ) PMID:17602894; 2 more
- Fzd2: (TS22, RNA in situ) PMID:11303904; (TS20, RNA in situ) PMID:11303904
- Nkx2-5: (TS19, immunohistochemistry) PMID:22826212; (TS15, RNA in situ) PMID:27783597; 3 more
- Tnnt2 (troponin T2, cardiac): (TS22, immunohistochemistry) PMID:33968922; (TS15, immunohistochemistry) PMID:38880275
- Fgf8: (TS17, immunohistochemistry) PMID:27402846
- Ccdc117: (TS15, RNA in situ) PMID:30742009; (TS14, RNA in situ) PMID:30742009; 1 more
- Oprk1: (TS21, RNA in situ) PMID:9502813
- Mybpc3: (TS15, RNA in situ) PMID:9440712
- Nfatc1: (TS14, RNA in situ) PMID:9515963; (TS19, immunohistochemistry) PMID:9515963; 2 more
- Ddah2: (TS17, RNA in situ) PMID:19757398; (TS15, RNA in situ) PMID:19757398
- Smarca2 (SWI/SNF related BAF chromatin remodeling complex subunit ATPase 2): (TS13, immunohistochemistry) PMID:11231080
- Lox: (TS21, RNA in situ) PMID:12524683
- Tnnt1: (TS15, RNA in situ) PMID:19578715; (TS19, RNA in situ) PMID:19578715
- Isl1: (TS13, RNA in situ) PMID:30451828; (TS28, knock-in reporter) PMID:23906961; 16 more
- Pitx2: (TS15, RNA in situ) PMID:10021341; (TS15, RNA in situ) PMID:10572050; 7 more
- Id1: (TS18, RNA in situ) PMID:8405673; (TS19, RNA in situ) PMID:8922523; 1 more
- Skil: (TS17, RNA in situ) PMID:8834472
- Shc4: (TS15, immunohistochemistry) PMID:21117147
- Tmsb4x: (TS15, immunohistochemistry) PMID:15565145; (TS16, RNA in situ) PMID:14516662; 1 more
- Mapk7: (TS15, RNA in situ) PMID:12093914
- Cradd: (TS17, knock-in reporter) PMID:15865046
- Pcdh12: (TS13, RNA in situ) PMID:18246200; (TS15, RNA in situ) PMID:18246200
- Kdr: (TS21, knock-in reporter) PMID:10433823; (TS21, immunohistochemistry) PMID:22753134; 1 more
- Ednra: (TS15, RNA in situ) PMID:15664398; (TS20, RNA in situ) PMID:11688556
- Ltbp3: (TS22, RNA in situ) PMID:25669657
- Nrp2: (TS20, RNA in situ) PMID:11688557; (TS17, RNA in situ) PMID:16687132
- Foxp2: (TS22, RNA in situ) PMID:11358962
- Mrtfb: (TS15, knock-in reporter) PMID:15951419
- Sox11: (TS22, knock-in reporter) PMID:15254231
- Slc22a23: (TS15, RNA in situ) PMID:18246200; (TS13, RNA in situ) PMID:18246200
- Pecam1: (TS15, immunohistochemistry) PMID:11094083; (TS15, immunohistochemistry) PMID:18985716; 2 more
- Prdm6 (PR domain containing 6): (TS13, RNA in situ) PMID:17662997; (TS21, RNA in situ) PMID:16537907; 1 more
- Kcnh2: (TS17, RNA in situ) PMID:11557234; (TS17, immunohistochemistry) PMID:18948620
- Vegfb: (TS20, immunohistochemistry) PMID:10340753
- Sox4: (TS20, RNA in situ) PMID:9815146
- Ddc: (TS26, immunohistochemistry) PMID:34239874; (TS23, immunohistochemistry) PMID:34239874
- Pbx1: (TS18, immunohistochemistry) PMID:18849531
- Ddah1: (TS15, RNA in situ) PMID:19757398
- Kcnq1: (TS17, RNA in situ) PMID:11557234
- Rdh5: (TS18, RNA in situ) PMID:9539749; (TS16, RNA in situ) PMID:9539749
- Csrp2: (TS14, RNA in situ) PMID:9815145
- Gja4: (TS24, immunohistochemistry) PMID:10842360; (TS23, immunohistochemistry) PMID:10842360; 3 more
- Tmem204: (TS15, RNA in situ) PMID:18246200; (TS13, RNA in situ) PMID:18246200
- Hand2 (heart and neural crest derivatives expressed 2): (TS18, RNA in situ) PMID:31422919; (TS15, RNA in situ) PMID:18948620; 7 more
- Vegfa: (TS20, knock-in reporter) PMID:10952892; (TS22, knock-in reporter) PMID:10433823; 2 more
- Rspo3: (TS15, RNA in situ) PMID:29859889
- Fbln5: (TS22, RNA in situ) PMID:10428823; (TS20, RNA in situ) PMID:10428823
- Myh10: (TS15, immunohistochemistry) PMID:9842715; (TS14, immunohistochemistry) PMID:9842715
- Epha3: (TS20, RNA in situ) PMID:17046737
- Notch1: (TS17, RNA in situ) PMID:17685488; (TS20, RNA in situ) PMID:12244553; 2 more
- Lrp2: (TS21, immunohistochemistry) PMID:26822476
- Rhob: (TS19, RNA in situ) PMID:10906464; (TS17, RNA in situ) PMID:10906464; 1 more
- Plagl1: (TS17, RNA in situ) PMID:16193498; (TS15, RNA in situ) PMID:16193498

Further genes annotated to more specific terms (148):
- Tmem100 (transmembrane protein 100)
- Golim4 (golgi integral membrane protein 4)
- Cyp26a1 (cytochrome P450, family 26, subfamily a, polypeptide 1)
- Gsn (gelsolin)
- Tango2 (transport and golgi organization 2)
- Wnt4 (WNT family member 4)
- Pdgfa (platelet derived growth factor, alpha)
- Eps15 (EGFR pathway substrate 15)
- Ackr3 (atypical chemokine receptor 3)
- Sema6d (sema domain, transmembrane domain (TM), and cytoplasmic domain, (semaphorin) 6D)
- Grik2 (glutamate receptor, ionotropic, kainate 2 (beta 2))
- Sumo2 (small ubiquitin-like modifier 2)
- Myh11 (myosin, heavy polypeptide 11, smooth muscle)
- Wt1 (WT1 transcription factor)
- F3 (coagulation factor III, tissue factor)
- Fgfrl1 (fibroblast growth factor receptor-like 1)
- Col1a2 (collagen, type I, alpha 2)
- Robo4 (roundabout guidance receptor 4)
- Ctcf (CCCTC-binding factor)
- Ift88 (intraflagellar transport 88)
- Ugdh (UDP-glucose dehydrogenase)
- Eng (endoglin)
- Cdkn1b (cyclin dependent kinase inhibitor 1B)
- Popdc1 (popeye domain cAMP effector 1)
- Podxl (podocalyxin-like)
- Kcnmb2 (potassium large conductance calcium-activated channel, subfamily M, beta member 2)
- Epha4 (Eph receptor A4)
- Kcnmb1 (potassium large conductance calcium-activated channel, subfamily M, beta member 1)
- Slc6a4 (solute carrier family 6 (neurotransmitter transporter, serotonin), member 4)
- Actn2 (actinin alpha 2)
- Nkx2-1 (NK2 homeobox 1)
- Shroom3 (shroom family member 3)
- Carmn (cardiac mesoderm enhancer-associated non-coding RNA)
- Adamts10 (ADAM metallopeptidase with thrombospondin type 1 motif 10)
- Adarb1 (adenosine deaminase, RNA-specific, B1)
- Rock2 (Rho-associated coiled-coil containing protein kinase 2)
- Slit2 (slit guidance ligand 2)
- Piezo1 (piezo-type mechanosensitive ion channel component 1)
- Clca3a2 (chloride channel accessory 3A2)
- Memo1 (mediator of cell motility 1)
- Smad6 (SMAD family member 6)
- Tbx18 (T-box18)
- Dmpk (dystrophia myotonica-protein kinase)
- Col3a1 (collagen, type III, alpha 1)
- Gja1 (gap junction protein, alpha 1)
- Msx2 (msh homeobox 2)
- Pdgfb (platelet derived growth factor subunit B)
- Mtus1 (mitochondrial tumor suppressor 1)
- Fbn1 (fibrillin 1)
- Htr2a (5-hydroxytryptamine (serotonin) receptor 2A)
- Tfap2b (transcription factor AP-2 beta)
- Flna (filamin, alpha)
- Nr2f2 (nuclear receptor subfamily 2, group F, member 2)
- Dll1 (delta like canonical Notch ligand 1)
- Hoxa6 (homeobox A6)
- Efnb2 (ephrin B2)
- Itgb1 (integrin beta 1 (fibronectin receptor beta))
- Itpk1 (inositol 1,3,4-triphosphate 5/6 kinase)
- Cracd (capping protein inhibiting regulator of actin)
- Adam19 (ADAM metallopeptidase domain 19)
- Setd4 (SET domain containing 4)
- Aoc3 (amine oxidase, copper containing 3)
- Fgf14 (fibroblast growth factor 14)
- Rapgef5 (Rap guanine nucleotide exchange factor (GEF) 5)
- Coro1b (coronin, actin binding protein 1B)
- Col1a1 (collagen, type I, alpha 1)
- Myzap (myocardial zonula adherens protein)
- Gata2 (GATA binding protein 2)
- Dach1 (dachshund family transcription factor 1)
- Myc (Myc proto-oncogene, bHLH transcription factor)
- Aplnr (apelin receptor)
- Itga7 (integrin alpha 7)
- Epha7 (Eph receptor A7)
- Ep300 (E1A binding protein p300)
- Igf2r (insulin-like growth factor 2 receptor)
- Insr (insulin receptor)
- Stab1 (stabilin 1)
- Gask1b (golgi associated kinase 1B)
- Tagln2 (transgelin 2)
- Gpc4 (glypican 4)
- Dgcr8 (DGCR8, microprocessor complex subunit)
- Bmp1 (bone morphogenetic protein 1)
- Pkhd1 (polycystic kidney and hepatic disease 1)
- Ly6e (lymphocyte antigen 6 family member E)
- Flt1 (FMS-like tyrosine kinase 1)
- Ets1 (Ets proto-oncogene 1, transcription factor)
- Wnt9b (WNT family member 9B)
- Pitpnb (phosphatidylinositol transfer protein, beta)
- Pkd2 (polycystin 2, transient receptor potential cation channel)
- Wnt2 (WNT family member 2)
- Hoxc6 (homeobox C6)
- Lef1 (lymphoid enhancer binding factor 1)
- Atp1a1 (ATPase, Na+/K+ transporting, alpha 1 polypeptide)
- Heyl (hairy/enhancer-of-split related with YRPW motif-like)
- Hyal2 (hyaluronoglucosaminidase 2)
- Foxf1 (forkhead box F1)
- Mtus2 (microtubule associated tumor suppressor candidate 2)
- Ctnnb1 (catenin beta 1)
- Nat2 (N-acetyltransferase 2 (arylamine N-acetyltransferase))
- Prkce (protein kinase C, epsilon)
- Ccn1 (cellular communication network factor 1)
- Sox9 (SRY (sex determining region Y)-box 9)
- Fbn2 (fibrillin 2)
- Adamts5 (ADAM metallopeptidase with thrombospondin type 1 motif 5)
- Ldb3 (LIM domain binding 3)
- Ephb4 (Eph receptor B4)
- Tcf21 (transcription factor 21)
- Cdh2 (cadherin 2)
- Or52e19b (olfactory receptor family 52 subfamily E member 19B)
- Htr2b (5-hydroxytryptamine (serotonin) receptor 2B)
- Plekhg5 (pleckstrin homology and RhoGEF domain containing G5)
- Itga2 (integrin alpha 2)
- Ptger4 (prostaglandin E receptor 4 (subtype EP4))
- Cdh5 (cadherin 5)
- Nppa (natriuretic peptide type A)
- Gja5 (gap junction protein, alpha 5)
- Tll1 (tolloid-like)
- Maob (monoamine oxidase B)
- Crip2 (cysteine rich protein 2)
- Adamts19 (ADAM metallopeptidase with thrombospondin type 1 motif 19)
- Meis1 (Meis homeobox 1)
- Pdlim7 (PDZ and LIM domain 7)
- Pkd1 (polycystin 1, transient receptor potential channel interacting)
- Emcn (endomucin)
- Crim1 (cysteine rich transmembrane BMP regulator 1)
- Hoxa4 (homeobox A4)
- Cspg4 (chondroitin sulfate proteoglycan 4)
- Nat1 (N-acetyl transferase 1)
- Bmx (BMX non-receptor tyrosine kinase)
- Hoxa5 (homeobox A5)
- Smpx (small muscle protein, X-linked)
- Ckb (creatine kinase, brain)
- Twist1 (twist basic helix-loop-helix transcription factor 1)
- Sumo1 (small ubiquitin-like modifier 1)
- Esrrg (estrogen-related receptor gamma)
- Ccbe1 (collagen and calcium binding EGF domains 1)
- Atoh8 (atonal bHLH transcription factor 8)
- S1pr1 (sphingosine-1-phosphate receptor 1)
- Sost (sclerostin)
- Scube2 (signal peptide, CUB domain, EGF-like 2)
- Eln (elastin)
- Wnt5b (WNT family member 5B)
- Ccn2 (cellular communication network factor 2)
- Synpo2l (synaptopodin 2-like)
- Msx1 (msh homeobox 1)
- Kcnma1 (potassium large conductance calcium-activated channel, subfamily M, alpha member 1)
- Igfbp5 (insulin-like growth factor binding protein 5)
- Ca2 (carbonic anhydrase 2)

Identifier: EMAPA:16346
Parent terms: part of heart; part of primitive heart tube
Child terms with annotated genes: bulbus cordis rostral half (24); outflow tract cardiac jelly (2); outflow tract endocardial tube (21); outflow tract mesenchyme (10); aortico-pulmonary spiral septum (123); outflow tract aortic component (16); outflow tract pulmonary component (10); outflow tract cardiac muscle (34); outflow tract distal part (42); outflow tract endocardial cushion (51); outflow tract endothelium (21)
